DPEP3 (Homo sapiens): relations recorded in curated interaction databases

DPEP3 interacts with CANX (IntAct/BioGRID) [PMID 28514442, 33961781]; CHD4 (BioGRID) [PMID 21555454]; DPEP2 (IntAct/BioGRID) [PMID 28514442, 33961781]; EGFR (BioGRID) [PMID 28065597]; HSPA5 (IntAct/BioGRID) [PMID 28514442, 33961781]; LINC00839 (BioGRID) [PMID 30631154]; PDIA6 (IntAct/BioGRID) [PMID 30021884]; TEX101 (IntAct/BioGRID) [PMID 30097533].